TAK-779
Homo sapiens, DSigDB

Evidence: ChEMBL activity

Targets (1):
- CCR2 (C-C motif chemokine receptor 2)
